# KM12 LARGE INTESTINE

Organism: Homo sapiens
Source: Enrichr library Cancer Cell Line Encyclopedia
Set type: genes highly expressed in a cancer cell line relative to other lines
Resource: https://portals.broadinstitute.org/ccle/home

Genes (145):
- ZCCHC13 (zinc finger CCHC-type containing 13)
- LOC285740
- KPLCE (KPRP N-terminal and LCE C-terminal like protein)
- ZNF69 (zinc finger protein 69)
- MRPL42 (mitochondrial ribosomal protein L42)
- LOC100127888
- LOC100506652
- BCL2L14 (BCL2 like 14)
- GSTCD (glutathione S-transferase C-terminal domain containing)
- GCOM1 (GCOM1, MYZAP-POLR2M combined locus)
- RIDA (reactive intermediate imine deaminase A)
- MYH4 (myosin heavy chain 4)
- LOC100505989
- KCNJ3 (potassium inwardly rectifying channel subfamily J member 3)
- LOC100507266
- SLC5A1 (solute carrier family 5 member 1)
- CYMP (chymosin, pseudogene)
- ULBP1 (UL16 binding protein 1)
- ABHD12B (abhydrolase domain containing 12B)
- SPNS2 (SPNS lysolipid transporter 2, sphingosine-1-phosphate)
- EIF2S2 (eukaryotic translation initiation factor 2 subunit beta)
- LOC100507351
- KRT76 (keratin 76)
- RNF19B (ring finger protein 19B)
- THAP9 (THAP domain containing 9)
- ZNF688 (zinc finger protein 688)
- LINC00326 (long independently transcribed non-coding RNA 326)
- TFF1 (trefoil factor 1)
- STX19 (syntaxin 19)
- ZNF674 (zinc finger protein 674)
- SYNPR (synaptoporin)
- HSCB (HscB mitochondrial iron-sulfur cluster cochaperone)
- SMIM11 (small integral membrane protein 11)
- LOC100506172
- IFNA10 (interferon alpha 10)
- PPP1R1B (protein phosphatase 1 regulatory inhibitor subunit 1B)
- SAMD12 (sterile alpha motif domain containing 12)
- PCK1 (phosphoenolpyruvate carboxykinase 1)
- VILL (villin like)
- LOC100128893
- PIWIL1 (piwi like RNA-mediated gene silencing 1)
- S100G (S100 calcium binding protein G)
- LOC285577
- CYP2E1 (cytochrome P450 family 2 subfamily E member 1)
- NDUFB6 (NADH:ubiquinone oxidoreductase subunit B6)
- LOC100131434
- CFAP47 (cilia and flagella associated protein 47)
- TRIM15 (tripartite motif containing 15)
- PLSCR2 (phospholipid scramblase 2)
- WDR72 (WD repeat domain 72)
- TCP11L2 (t-complex 11 like 2)
- OR1C1 (olfactory receptor family 1 subfamily C member 1)
- STK31 (serine/threonine kinase 31)
- CALB1 (calbindin 1)
- PPP3CA-DT (PPP3CA divergent transcript)
- LINC00092 (long independently transcribed non-coding RNA 92)
- SLCO1B3 (solute carrier organic anion transporter family member 1B3)
- C10orf95 (chromosome 10 open reading frame 95)
- COX6A2 (cytochrome c oxidase subunit 6A2)
- MRPS10 (mitochondrial ribosomal protein S10)
- TAS2R41 (taste 2 receptor member 41)
- TUBE1 (tubulin epsilon 1)
- PRSS1 (serine protease 1)
- SEPSECS (Sep (O-phosphoserine) tRNA:Sec (selenocysteine) tRNA synthase)
- SLC6A20 (solute carrier family 6 member 20)
- LINC03040 (long independently transcribed non-coding RNA 3040)
- ARHGEF38 (Rho guanine nucleotide exchange factor 38)
- AGR3 (anterior gradient 3, protein disulphide isomerase family member)
- ARHGAP27P1 (Rho GTPase activating protein 27 pseudogene 1)
- LOC285768
- LYZ (lysozyme)
- LOC100507221 (uncharacterized LOC100507221)
- COX5B (cytochrome c oxidase subunit 5B)
- LOC100506530
- SPINK4 (serine peptidase inhibitor Kazal type 4)
- FAM215A (family with sequence similarity 215 member A)
- KCNE3 (potassium voltage-gated channel subfamily E regulatory subunit 3)
- TRUB1 (TruB pseudouridine synthase family member 1)
- PRSS3 (serine protease 3)
- CATSPER3 (cation channel sperm associated 3)
- GTPBP10 (GTP binding protein 10)
- CLDN10 (claudin 10)
- HOXA6 (homeobox A6)
- DEFB127 (defensin beta 127)
- DEFB123 (defensin beta 123)
- SLC25A2 (solute carrier family 25 member 2)
- TMEM141 (transmembrane protein 141)
- XK (X-linked Kx blood group antigen, Kell and VPS13A binding protein)
- REG4 (regenerating family member 4)
- PLAAT5 (phospholipase A and acyltransferase 5)
- PRSS3P2 (PRSS3 pseudogene 2)
- PHF5A (PHD finger protein 5A)
- C20orf181 (chromosome 20 putative open reading frame 181)
- LOC93432
- GML (glycosylphosphatidylinositol anchored molecule like)
- ZCCHC8 (zinc finger CCHC-type containing 8)
- ADAM18 (ADAM metallopeptidase domain 18)
- LOC100506034
- LOC100631378
- SMOC1 (SPARC related modular calcium binding 1)
- PDE10A (phosphodiesterase 10A)
- TAAR3P (trace amine associated receptor 3, pseudogene)
- COPS2 (COP9 signalosome subunit 2)
- NTRK1 (neurotrophic receptor tyrosine kinase 1)
- LOC100506125
- NT5C (5', 3'-nucleotidase, cytosolic)
- C9orf85 (chromosome 9 open reading frame 85)
- ZNF763 (zinc finger protein 763)
- HOTTIP (HOXA distal transcript antisense RNA)
- MBD3L1 (methyl-CpG binding domain protein 3 like 1)
- FAM47B (family with sequence similarity 47 member B)
- CYP7A1 (cytochrome P450 family 7 subfamily A member 1)
- LCN12 (lipocalin 12)
- LOC100507332
- ZNF479 (zinc finger protein 479)
- HMGCS2 (3-hydroxy-3-methylglutaryl-CoA synthase 2)
- NUP37 (nucleoporin 37)
- POF1B (POF1B actin binding protein)
- SLC22A13 (solute carrier family 22 member 13)
- DOC2A (double C2 domain alpha)
- SLC5A10 (solute carrier family 5 member 10)
- MRPL13 (mitochondrial ribosomal protein L13)
- THBS2 (thrombospondin 2)
- BASP1-AS1 (BASP1 antisense RNA 1)
- MSH4 (mutS homolog 4)
- ZNF891 (zinc finger protein 891)
- KGD4 (alpha-ketoglutarate dehydrogenase subunit 4)
- LINC00612 (long independently transcribed non-coding RNA 612)
- LGALS4 (galectin 4)
- THAP6 (THAP domain containing 6)
- HCRTR1 (hypocretin receptor 1)
- KCNRG (potassium channel regulator)
- MUTYH (mutY DNA glycosylase)
- PPA2 (inorganic pyrophosphatase 2)
- LOC100128788
- ZNF556 (zinc finger protein 556)
- ARHGAP6 (Rho GTPase activating protein 6)
- TACR3 (tachykinin receptor 3)
- RLIG1 (RNA 5'-phosphate and 3'-OH ligase 1)
- GIPC2 (GIPC PDZ domain containing family member 2)
- WNT1 (Wnt family member 1)
- TEKT3 (tektin 3)
- IFNA16 (interferon alpha 16)
- SRC (SRC proto-oncogene, non-receptor tyrosine kinase)
- NPHP3-AS1 (NPHP3 antisense RNA 1)
